right-sided stomach
Mus musculus, Mouse Genome Informatics, Mammalian Phenotype annotations of single-gene genotypes

stomach is present on the right side of the body instead of the left

Identifier: MP:0010808
Synonyms: dextrogastria
Parent terms: is a heterotaxia; is a abnormal stomach position or orientation

Genes whose perturbation gives this phenotype (39):
- Foxh1 (forkhead box H1): Foxh1<b2b2662Clo>/Foxh1<b2b2662Clo>
- Daw1 (dynein assembly factor with WDR repeat domains 1): Daw1<b2b1116Clo>/Daw1<b2b1116Clo>
- Dnaaf4 (dynein axonemal assembly factor 4): Dnaaf4<b2b811.1Clo>/Dnaaf4<b2b811.1Clo> PMID:23872636; Dnaaf4<tm1.2Jjlo>/Dnaaf4<tm1.2Jjlo> PMID:23872636
- Invs (inversin): Invs<inv>/Invs<inv> PMID:9664638; Invs<inv>/Invs<inv> PMID:16325766
- Zic3 (zinc finger protein of the cerebellum 3): Zic3<tm1Bca>/Y PMID:23184148; Zic3<tm1Bca>/Zic3<tm1Bca> PMID:23184148; Zic3<tm1Bca>/Zic3<tm1Bca> PMID:11959836; 2 more
- b2b2025Clo: b2b2025Clo/b2b2025Clo
- b2b1291Clo: b2b1291Clo/b2b1291Clo
- Tctn2 (tectonic family member 2): Tctn2<tm1.1Reit>/Tctn2<tm1.1Reit> PMID:21565611
- b2b227Clo: b2b227Clo/b2b227Clo
- Cfap45 (cilia and flagella associated protein 45): Cfap45<em1Hmd>/Cfap45<em1Hmd> PMID:33139725
- lrm1: lrm1/lrm1 PMID:19235720
- gpg1: gpg1/gpg1 PMID:19235720
- b2b2059Clo: b2b2059Clo/b2b2059Clo
- Dema1 (DPM1 ER membrane anchor 1): 1700093K21Rik<b2b3025Clo>/1700093K21Rik<b2b3025Clo>
- Zic2 (zinc finger protein of the cerebellum 2): Zic2<iso>/Zic2<iso> PMID:29992973
- Cfc1 (cryptic, EGF-CFC family member 1): Cfc1<tm1Cbm>/Cfc1<tm1Cbm> PMID:10574770; Cfc1<tm1Mms>/Cfc1<tm1Mms> PMID:10521397; Cfc1<b2b970Clo>/Cfc1<b2b970Clo>; 1 more
- Dnah5 (dynein, axonemal, heavy chain 5): Dnah5<b2b016Clo>/Dnah5<b2b016Clo>; Dnah5<b2b2395Clo>/Dnah5<b2b2395Clo>
- Enkur (enkurin, TRPC channel interacting protein): Enkur<tm1Hmf>/Enkur<tm1Hmf> PMID:29257953
- Mbd4 (methyl-CpG binding domain protein 4): Mbd4/Ift122<tm1Abc>/Mbd4/Ift122<tm1Abc> PMID:19000668
- Tmem67 (transmembrane protein 67): Tmem67<b2b1291.1Clo>/Tmem67<b2b1291.1Clo>
- Pkd2 (polycystin 2, transient receptor potential cation channel): Pkd2<lrm4>/Pkd2<lrm4> PMID:21307093
- Ift122 (intraflagellar transport 122): Mbd4/Ift122<tm1Abc>/Mbd4/Ift122<tm1Abc> PMID:19000668
- b2b2736Clo: b2b2736Clo/b2b2736Clo
- Dnah11 (dynein, axonemal, heavy chain 11): Dnah11<tm1Ssp>/Dnah11<tm1Ssp> PMID:10556073; Dnah11<lrm5>/Dnah11<lrm5> PMID:19235720
- Mmp21 (matrix metallopeptidase 21): Mmp21<b2b2458Clo>/Mmp21<b2b2458Clo>
- Drc4 (dynein regulatory complex subunit 4): Gas8<Gt(CH0760)Wtsi>/Gas8<Gt(CH0760)Wtsi> PMID:27472056
- Nat8f5 (N-acetyltransferase 8 (GCN5-related) family member 5): Nat8f5<b2b1702.1Clo>/Nat8f5<b2b1702.1Clo>
- Foxj1 (forkhead box J1): Foxj1<tm1Bph>/Foxj1<tm1Bph> PMID:16325766
- b2b2821Clo: b2b2821Clo/b2b2821Clo
- Dynll1 (dynein light chain LC8-type 1): Dynll1<Gt(EUCE0287d04)Hmgu>/Dynll1<Gt(EUCE0287d04)Hmgu> PMID:25294941
- Dnaaf2 (dynein, axonemal assembly factor 2): Dnaaf2<tm1.1Mkis>/Dnaaf2<tm1.1Mkis> PMID:23525783
- Dnaaf11 (dynein axonemal assembly factor 11): Dnaaf11<tm1.2Hmd>/Dnaaf11<tm1.2Hmd> PMID:27353389
- Pierce1 (piercer of microtubule wall 1): Pierce1<Gt(OST3440)Lex>/Pierce1<Gt(OST3440)Lex> PMID:27305836
- gpg4: gpg4/gpg4 PMID:19235720
- Odad2 (outer dynein arm docking complex subunit 2): Odad2<b2b227.1Clo>/Odad2<b2b227.1Clo>
- Ccdc39 (coiled-coil domain containing 39): Ccdc39<prh>/Ccdc39<prh> PMID:29317443; Ccdc39<b2b2025.1Clo>/Ccdc39<b2b2025.1Clo>
- Pkd1l1 (polycystic kidney disease 1 like 1): Pkd1l1<rks>/Pkd1l1<rks> PMID:21307093
- Tbc1d32 (TBC1 domain family, member 32): Tbc1d32<b2b2284Clo>/Tbc1d32<b2b2284Clo>
- Megf8 (multiple EGF-like-domains 8): Megf8<hlb611>/Megf8<hlb611> PMID:19218456; Megf8<b2b1702.2Clo>/Megf8<b2b1702.2Clo>; b2b1702Clo/b2b1702Clo
